# NEK9

Organism: Homo sapiens
Source: miEAA, miRTarBase mature

microRNAs (66):
hsa-miR-26b-5p hsa-miR-6821-3p hsa-miR-506-3p hsa-miR-6849-3p hsa-miR-1827 hsa-miR-6742-3p hsa-miR-215-5p hsa-miR-6771-5p hsa-miR-942-5p hsa-miR-7703 hsa-miR-4649-3p hsa-miR-6893-5p hsa-miR-302f hsa-miR-23b-5p hsa-miR-2114-5p hsa-miR-4722-3p hsa-miR-4279 hsa-miR-1292-3p hsa-miR-1343-3p hsa-miR-939-3p hsa-miR-1976 hsa-miR-3929 hsa-miR-7160-5p hsa-miR-324-3p hsa-miR-6747-3p
hsa-miR-766-3p hsa-miR-877-3p hsa-miR-6852-5p hsa-miR-192-5p hsa-miR-6729-3p hsa-miR-606 hsa-miR-615-3p hsa-miR-5588-3p hsa-miR-6884-5p hsa-miR-219b-3p hsa-miR-520a-5p hsa-miR-485-5p hsa-miR-6891-5p hsa-miR-4509 hsa-miR-7154-3p hsa-miR-665 hsa-miR-7154-5p hsa-miR-433-3p hsa-miR-23a-5p hsa-miR-4299 hsa-miR-6720-5p hsa-miR-205-5p hsa-miR-4478 hsa-miR-3145-5p hsa-miR-940
hsa-miR-6808-5p hsa-let-7b-5p hsa-miR-4768-3p hsa-miR-4751 hsa-miR-508-5p hsa-miR-525-5p hsa-miR-6727-3p hsa-miR-6746-5p hsa-miR-124-3p hsa-miR-3173-3p hsa-miR-4252 hsa-miR-6783-3p hsa-miR-4722-5p hsa-miR-6861-3p hsa-miR-4793-3p hsa-miR-6512-3p
